calcium-ion regulated exocytosis
Dictyostelium discoideum, Gene Ontology annotations

The release of intracellular molecules (e.g. hormones, matrix proteins) contained within a membrane-bounded vesicle by fusion of the vesicle with the plasma membrane of a cell, induced by a rise in cytosolic calcium-ion levels.

Identifier: GO:0017156
Synonyms: calcium ion-dependent exocytosis
Parent terms: is a regulated exocytosis
Aspect: biological process
Evidence codes: IMP mutant phenotype

Genes annotated directly (1):
- DDB_G0272999 (polycystin-2-like protein): acts upstream of or within, IMP PMID:24520414
